T helper 2(Th2) cell, Heart
Mus musculus, CellMarker 2.0

Cell Ontology: CL:0000546
Papers: Single-Cell Sequencing of Mouse Heart Immune Infiltrate in Pressure Overload-Driven Heart Failure Reveals Extent of Immune Activation. Circulation 2019 (PMID 31661975)
Tissue: Heart
Condition: normal

Marker genes (2):
- Arg1 (arginase, liver): experiment (PMID 31661975)
- Gata3 (GATA binding protein 3): experiment (PMID 31661975)
